# H3K9me3 H1-hESC hg19

Organism: Homo sapiens
Source: Enrichr library ENCODE Histone Modifications 2015
Set type: genes marked by a histone modification in a cell type, from ChIP-seq
Resource: http://genome.ucsc.edu/ENCODE/downloads.html

Genes (2000):
OR2L3, ARFGAP3, TNFSF9, CBY3, POLG2, FCER1A, OR4A5, MIR3914-2, TRPM7, HAO1, ELFN1, NXPE1, ZNF746, HOXA13, ALDOB, ZNF880, MFAP1, ACOT13, TMEM183A, MIR3920, LOC285972, ANKRD30A, SNORD36B, MGC27382, CYBC1,
OR1L8, LOC285000, ERC2-IT1, TMEM216, LOC653486, TUBB1, OR13J1, HRNR, C22orf31, ZNF860, KNOP1, HNRNPCL1, LILRB4, ARHGAP39, OR10H5, SNORA65, RBMY3AP, MIR27B, MMAA, SNORD12B, PRG2, EDN3, DLEU2L, LOC648740, SNORD59A,
FAM181A, GOLGA8A, UTP23, HAUS4, MIR26A2, COG3, TTLL2, CYP11B1, LCE2D, UBQLNL, SMOC1, SATL1, ZNF805, DBIL5P, OR4A47, MIMT1, KLKP1, GP1BB, LINC01554, DTL, DIO3, FLJ36000, RPS2, ZNF544, MIR1908,
NAA16, LAIR2, COX6A2, BRD7P3, SNORD16, BCL2L13, OR5AC2, ZNFX1, WDR36, CAMK1G, KRTAP9-2, RIMBP2, HDGFL3, LOC255654, MIR3942, C6orf120, AAGAB, LOC145474, H1-7, ECHDC2, PARP2, GRAMD4, GPR180, OR51D1, LOC100130480,
MIR1260A, MIR1282, MIR299, PATE4, FSCB, OR2M4, TC2N, LCE1B, TAF7, ACKR1, PCDHGA5, ZNF514, ZMAT1, SBF1P1, PRR21, MAP3K20-AS1, MIR4509-1, OR4C13, PSORS1C2, BARX1, FTMT, TRMT44, NRBF2, STXBP5L, B3GALT1,
LOC150935, FGF7, FAM215A, HOXB2, LY6S-AS1, CRCT1, TSSK1B, VSTM5, DDOST, IGSF9B, URB1-DT, RTL1, TRIM43B, OR2C3, ACSM3, GYG2P1, NR4A2, MRGPRG-AS1, PRAC1, IL18R1, LOC440563, TMEM184B, DMRTA1, TMED1, E2F6,
KRT222, TMEM212, ZFP90, OR14A16, UGDH, LRRC37A3, OR4K14, TTC39B, OR8B8, GSTT1, CCNC, SDR9C7, FREM2, CFHR4, SNORA70C, WDR76, TUBGCP4, VAT1L, LRG1, KIF12, SNORA81, PXDNL, OR2T27, RC3H2, CCL14,
SNORD116-14, MIR548F5, LOC139201, VWA8, SIGLEC12, NXPE2, RNASE11, OR2G2, MIR4478, RPL4, ANKRD30BP2, MIR1247, SPATA16, AHCTF1, ZNF436-AS1, SNORD57, BARHL2, XKR3, LAPTM5, SNORD110, ITPKA, LCN8, EPHX2, OR4F6, SPATA31H1,
BMS1, EPPIN-WFDC6, MIR127, EFNA5, UTP14C, ZNF787, MIR4422, CDC16, KRTAP20-1, GCSAML, SWAP70, TSSK4, LOC646627, RANBP17, TLN1, TOP3A, ANKRD26P3, FHAD1, DUOXA2, MIR1185-1, ATL1, ROCK1P1, LOC339685, ALOX15B, TGFB1I1,
MIR2355, ZNF2, SEPT5-GP1BB, NACA4P, MIR184, LOC100506050, TTYH1, LOC100288842, TMEM33, TEX38, LARGE1, MOCS1, C15orf40, MIR523, ZNF581, THSD4, CD1A, PAAF1, MS4A13, HOXC13, SART3, TSPYL5, GPR33, FAM120B, B4GALT4,
CELSR1, TERC, LOC100506994, MACROD2-AS1, PLAAT5, EDN2, MYH7, GALNT9, CHEK2P2, KIF15, ACKR5, MIR663B, HACD2, EEF1AKMT1, GPR65, DHRS2, HOXB3, DUOX2, SNORD115-9, GSTA5, RAB41, CCR7, ZXDA, CABS1, NPY4R,
TSPY3, GPR139, IFNGR1, SELENOS, ADGRE3, ARB2A, OR7G1, ACO2, PSG7, ANKRD54, KRTAP4-6, RTL6, ANKRD18B, IARS1, IQCH, CHRNA5, SACS, FOXO3B, H2BC3, LOC286238, SMCR8, RDH16, PCP4L1, UNC93A, SZT2,
MAPKAP1, PROZ, ZNF252P-AS1, EIF4A2, RPL14, OR1E1, LOC201617, MIR376C, OR1L4, LOC286359, RPL29, MIR890, SERPINA5, POM121L12, MATN3, LINC00327, MIR3194, KRTAP9-1, MIR4273, ZNF788P, OR2M5, RNF130, LOC644554, OR2T34, MYO1H,
MEI1, SIRPB1, LOC440040, LOC100131347, ZNF841, OR10H2, LCE3A, PAPOLB, MIR3184, MIR3170, PSMD5, GPR12, AXIN2, SPATA19, CEP57, LOC100507346, SNORD29, MCF2L, PAX5, SMAD6, SIVA1, PRAMEF1, CDC27, FBXO39, MB,
PRDM9, FLJ35024, SPIDR, ACOT12, PNP, OR10Z1, OAS3, TRIM44, TAF1L, TEDC1, MROH7, LOC284578, LOC100190940, MDP1, MIR1185-2, INTS7, MIR4458, KDM3A, RACGAP1P1, OLFML2A, LOC100130581, ZNF281, SNORD116-21, ZNF568, COL25A1,
MT1JP, HDHD5, NEK9, BPIFA2, GCAT, CPM, SNHG9, LOC100101266, NHLRC3, ACTR3BP5, OR5AK2, LOC619207, TMEM114, NEK5, MVB12B, NOP9, KRTAP1-1, CTSF, TASOR2, MACROD2, MNDA, OR10X1, DYNC1LI2, OPN3, GUSBP10,
OR4C12, TSPYL3, ZNF595, AK5, ZNF233, ZNF135, DCANP1, FEM1C, FNDC1, TTTY5, SNORA84, PIAS3, VWA5B1, GARIN5A, PAPLN, DIS3L2, RPL26, OR1M1, MEG3, PRDM2, OR6C2, CCNQP1, ZNF736, ADTRP, LOC401320,
ZNF512, MIR19B1, FAM30A, OR1J4, ZNF773, KSR2, MAFB, OR2T2, PCDHGA7, BOK, RPL21P28, CT45A6, SCGB1C1, MIR19A, MBD3L1, R3HCC1L, FMC1, C1orf53, OR2A12, CHRNA3, LCMT2, ZNF596, ZXDB, SNX16, LOC157273,
OR2M7, ZSCAN23, OR10J5, DLGAP5, SNORD115-5, OLFML2B, LRRC8B, AHR, TUBA8, DNAH5, PCDHGC3, OR5B3, IQCF2, MIR561, LOC402779, FLT3, ACTR3BP2, KRTAP20-4, DGKQ, LOC388387, AP4S1, STAT1, MLNR, MIR541, LOC100132781,
RPL11, ABCA17P, FLG, RAB29, OR2T12, OR1S2, CYP2F1, PRAMEF4, MLH1, ZNF404, UFM1, NDUFS4, KCNA3, GSTM3, PTN, OR8K5, NOP56, KRTAP3-3, OR2T10, APCDD1L, CACNA1B, ATP5F1EP2, OR2T5, ATF4, RANBP6,
LOC647323, LOC390705, ADGRE1, OR4C6, ZNF599, SNHG1, LOC100859930, LOC100507205, ACTL9, EPHA8, KIF5C, RTL10, SERPINA9, JAZF1-AS1, DHRS4L2, CYP4F12, LOC641365, TBXT, OR4C45, OR4C16, DUSP18, POU4F3, CT45A1, CSTF2, ZNF726,
OR5F1, JRKL, MIR4473, NTMT2, LHFPL4, PCDHB5, CD300A, KCNS2, LRRC23, SLC6A3, MIR496, MIR510, SCRN1, NCOA7, LOC144742, ZNF829, RIBC2, MIR4471, FN3K, MIR556, HOXD10, SLC24A4, LOC100506888, PARVA, PSMG3-AS1,
THAP7-AS1, TM9SF2, ALG2, ZNF559, PCDH8, FAM41C, N4BP3, C3P1, EWSR1, SLC66A1LP, DAZL, OTOP3, MIR3911, STRA6, RCC1, TPST2, EXOSC10, FTHL17, PRR23C, LCE3E, DEFB131A, IL22RA2, PPM1F, TBX10, SSX8P,
OR2V2, LINC00487, OR4K13, SAMD15, OR4C11, PREX2, KHSRP, LOC348761, CERS6, ZFP30, MIR5047, CEP15, PHF2P1, TIAL1, NGB, YWHAH-AS1, TNFSF13B, PCAT19, BCL11B, ZNF784, GML, SPATA41, MAGEB2, FAM27E5, ZNF542P,
NSRP1, PSG6, FOLH1, APOL3, LOC643441, SELENOF, SNORA4, HCN4, POLR2M, CCL18, MIR622, ARG2, TNFRSF9, GVINP1, OLIG1, SLC38A9, MIR3123, DRD3, GOLGA5, SEPTIN7P9, OR2T8, LOC100527964, ZSCAN12P1, LOC386758, LINC00851,
PEG10, MIR650, RPF1, DNAAF5, ABHD3, SDF2, BLTP2, IL18RAP, SNORD49B, OR9G9, LRRTM4, POTEH, OR2AT4, MRGPRD, KLRC1, CCNJ, ZNF501, MIR2909, PODXL2, OR2T33, RPS3A, ETV3L, OR10K1, TRIM64C, OR2L8,
HSPA2, OR52R1, STYXL2, ACOXL, NAT2, LOC147093, LOC283624, LOC100130197, OR2G6, C20orf96, SMIM15, VPS16, LINC00304, OR10H3, CEP78, SNORD18C, PSG3, RPF2, OR2AK2, IGFL4, POGLUT2, SNX32, OR2W5, LCE1E, C2CD4B,
AURKC, ZNF441, SERPINA4, REREP3, CCER1, TNFSF8, PPP1R3D, OR1L1, CDA, RAMAC, SNORA80E, CTAGE10P, FREM3, MIR3177, SPRR3, GSTM2P1, ANKRD30B, FEV, SULT4A1, ANXA2R, OR1L6, TAS1R2, MIR663A, RFWD3, LOC100526771,
MIR3910-2, ELOVL3, SNORA27, DCAF4L2, SIGLEC11, VASH2, ZNF473CR, FPR1, TBC1D3F, IPO4, TTTY13, COA3, TMCO5A, MAGEL2, FGF1, ADPGK, SPECC1L, ATG2B, CDC25A, CSF2RA, PACSIN2, FPR3, LILRA1, OR10H1, PCDHB6,
LOC654342, FGFBP2, KRABD2, MIR548Y, RPS7P5, KLHL35, GSC2, LOC387647, MIR3121, MNS1, SCGB2B3P, CD5, RPH3A, ZFR2, KCNA10, KRTAP12-4, DMAP1, HS2ST1, HSP90AB4P, KRTAP12-1, LILRB1, TMED8, GPIHBP1, NMRAL1, REN,
MIR4454, PAGE2, BEX5, SNORD126, CBR1, FBXO22, FBXO22-AS1, GLS2, IFNB1, UBE2S, ESPNP, SNORD102, OR2T35, NXF5, S100A12, ATP9B, UPB1, LOC284801, PSG1, LOC100288255, IER5L, AJUBA, LOC442132, MIF-AS1, MIR218-2, SNORD26,
LINC00473, HLTF, LOC90246, LOC100289650, PCNX2, LINC01121, TBX15, LRRN1, DHX40, OAS2, ANP32D, MIR1262, SIM2, TBC1D3, SNORD116-10, LRIG2, KCNRG, BMP4, MIR4474, METTL21C, LOC642236, LDHB, LOC100131825, SPART-AS1, LOC253039,
CYP2B6, HYDIN, ENTPD3-AS1, PXDN, LILRP2, GDA, GLT6D1, LOC100507389, DDX11L10, CATSPER2, H19, LCE3D, OR2T11, NLRP8, SYT12, SPATA31D1, AKAP11, ILKAP, SEC14L4, MIR32, KRTAP20-2, TCEAL2, SNORD18A, KRTAP9-8, PHF12,
MIR2116, TRIM4, OMG, PARVG, MIR658, SNORD86, SNORA63, SPATS2L, TPRXL, ZNF577, STOML2, CENPBD1P, MIR3690, MCC, MIR4300, LOC100130700, AMOTL1, JDP2, ACSM1, ALG13, LYLDT1, MIR4307, LOC646813, SPATA13, TTLL10,
ZNF280B, NRBP2, LOC100505536, MTUS2, SNORD97, OR1J1, TASOR, MRS2P2, IL17D, AMER2, LINC01559, PSAT1, LRRC2, RNF126, TDP2, HOXC12, LOC441666, MSRB2, MAP10, MIR3914-1, POU2F1, MIR4290, LOC100128098, SLC24A2, ACOX3,
HOXB13, VAX2, ZNF416, PARP11, ZNF580, BAAT, LINC02693, ERICH6B, CDK10, USP9Y, KRTAP3-1, IGFBPL1, KIF1B, TMEM233, VN1R2, SGCE, OR9G1, PRDM16-DT, RTCB, KIAA1143, MIR3147, SHE, EMP1, DNAH8, SEC61B,
OR1N1, KRTAP10-8, PTTG1, NAT8B, MIR3156-3, DSCR9, OR10AD1, CASC16, SNORA11B, LYPLAL1, SMCR9, WBP2NL, NIN, SNORA28, FCN1, ZSCAN18, SIRPD, FBXO10, SNORA25, ZIK1, OR10J3, LBR, STKLD1, KRTAP22-1, FOXD2-AS1,
OR1K1, SNORA79, SEC22B, KRTAP12-3, N4BP2L2-IT2, HCK, NSMCE4A, MIR654, SERPINE1, OR6P1, ZNF572, AIFM3, SNORA51, VPS29, TMEM125, SNORD22, MIR18A, PGK2, ENAH, SNORA78, PALM2AKAP2, LRRN2, KDM4E, PRSS38, CYP2R1,
OR2L2, C10orf88, METTL8, MAPKBP1, ACTL7A, ABHD17B, SLC35G3, TTC5, FGFBP1, CDIP1, SLC13A3, TM2D3, ZNF583, PARVB, PCDHGB6, PRELID3B, LRIF1, LOC126536, EMC10, HOXC10, LOC100507433, CLCA3P, SERPINA7, DUSP22, SMCP,
KIR3DL2, LOC441454, CCL19, LOC100505964, MIR433, DUSP23, ZNF350, ANP32AP1, MEIOC, CSNK1A1L, FLJ46361, LINC00494, SIRPB2, LOC100506733, FGD3, LOC100132707, BDH1, ORC5, RASSF8, LOC650226, IGSF11, LOC283116, OR2T1, MIR539, ATF7IP2,
SPATA31D3, PRSS58, TRIM48, CFAP144P1, GUCD1, KLF7, SPAM1, OR7C2, GSN, SNORD65, MIR563, PSG8, LIPG, DNAH17, SPATA18, ZSCAN29, HOTTIP, MAGEB6, LINC00588, SNORD59B, SLITRK1, PAR4, SNORD27, TSPEAR-AS1, TSPAN11,
MIR519B, EIF1, SNORD114-8, SNORD12, TMEM220, METTL22, PBRM1, MIR504, ABCC13, ZNF324B, MIR423, CD300LD-AS1, HIPK1, PIP5K1B, LOC100132273, LOC100286922, COX8C, TFIP11, HTR7P1, NEK3, KRTAP19-2, ANKRD28, KL, LOC100506195, TARM1,
SIGLECL1, LOC100505782, MED8, LOC729678, LACC1, KCNIP1, MIR4509-2, HAO2, OR56A5, STIM1, RIPK1, MIR888, TMEM132B, PWWP3B, SLC22A15, MIR300, MIR376A2, DRG1, CCDC177, SERPINA12, ACSBG2, XG, LOC100292680, GCNT1, OR7E24,
LOC399744, PLPP2, ZNF274, MIR526B, ZNF540, ARRB2, ANAPC15, MIR432, BDKRB2, SNORD116-12, PSMD11, P2RX5, FAM225A, KCNJ18, AKR1D1, MIR4264, ADAMTS12, DDX25, SEPTIN14, PTPRS, C1orf52, MTFP1, TMPRSS7, ZNF502, DTD1,
PABIR1, TMPRSS15, OR8S1, LRRC4, TNP1, OCA2, MIR4509-3, KRTAP12-2, NCBP1, ORM2, OTULINL, THEM4, LOC100133311, SNORD83B, LOC100289511, ZNF492, MIR378C, LOC728758, PAGE3, SNORD103C, TNFSF11, SPRR4, MIR4460, C1orf174, SNORD115-8,
ZFYVE27, OR9G4, SNORD31, GNL3L, SNORD114-9, DCK, LCE1F, KBTBD7, PCDHGB8P, MIR92A1, XAGE3, IFNW1, P2RX5-TAX1BP3, GAL3ST2, RNU6ATAC, RSAD2, ZNF772, LITAF, ZNF560, OR5B2, H2AC16, L2HGDH, LOC441601, CWH43, CYP4Z2P,
MIR525, MIR17, SLC26A10P, FICD, NR1I3, LOC100289211, KRTAP3-2, LOC285359, TUBB8, PCDHB13, TMEM185B, ZNF556, TMEM45B, HYKK, PAX9, GPR39, OR11L1, PSMB2, LUC7L2, OR7G2, ARHGEF9, CHODL, IGLL5, SNORA21, C8orf44-SGK3,
URB1, AVPR1A, KCNJ5-AS1, HDGFL1, NUDT16L2P, COA6, MIR4457, RBMXL2, ATXN3, FMN1, LOC283731, CALY, OR10A4, CPLX2, RSL24D1, LOC400891, RPS6KA2, LOC100507240, SNORD114-7, MCTS2, SNORD116-13, ARHGEF11, EPHB3, KLRD1, THBS2,
KIF2B, RPS4Y2, TSG1, BTNL8, CYP4F11, PDF, OR4K15, COA4, CD7, PLA2G6, DAOA, IL1R2, C19orf18, GPN2, SNORD115-2, CFAP90, PACS2, IL17A, SNORD18B, C3orf36, CDPF1, OR7A17, OR7G3, ABCC12, KCNH4,
DACT2, GTPBP8, TMEM183BP, HMOX2, LOC440518, MAP6, FZD2, OR3A1, MIR3074, NLRP5, ZNF831, MIR147A, ZNF506, UPP1, ADAR, TLR8-AS1, KRTAP10-11, EIF5A2, LOC100130386, MIR204, SNORD116-19, LOC100288911, MEGF9, LOC286367, ATP5F1B,
SSUH2, SNORA10, ATP6V1G2, TRIM32, ERCC6L2-AS1, RXFP3, HGD, CTDSPL, IREB2, SDR42E1, FOXRED2, SLC10A5, PRR9, MPHOSPH6, KCNIP3, WFDC12, ZNF510, DLX3, PPBP, EFHD2, LOC388946, PIGK, SNIP1, SIGLEC8, MIR223,
GUCA2A, MIR494, GFRA4, ZNF432, SLCO1A2, SNORD115-1, CDKN2A, NLRP4, ZFP41, ADCY2, EIF4E, ZNF812P, RPP30, MROH7-TTC4, LOC120824, RPL12, ATG16L1, SRSF5, MIR491, ZNF283, MIR205, AMBP, LAMC1, GPR176, KIR2DS4,
SNORD116-20, MIR4687, ATP5F1E, CD200R1L, CAPN3, VANGL2, STRN3, DEFA6, CDCP1, PITPNC1, LOC100128023, SLC31A2, CCDC144BP, PLA2G4F, OR7D4, LIMD1, SNORA40, DZIP1, TMED10P1, EID2B, KRTAP7-1, ACTL8, SIGLEC5, POLE4, RP9P,
KIR3DL1, LCE4A, KPLCE, SNORD28, NLRP10, PCDH17, LOC100134259, LOC100505776, DNAI3, HIGD2B, FOS, LINC00921, MLLT10P1, PRAMEF2, RBMY1A3P, SEPHS2, TMX1, CHRNA7, STK32C, ZNF782, ANKRD36BP2, LINC00421, TMCO6, MIR3185, ZCCHC12,
PSG5, RBMY1F, SDHAF4, KIF3B, TIMCC, OR13C4, CASP14, NOP14, MIR1301, FAM174B, NIPAL1, DDX11L2, FBLN1, TPRKB, ARHGAP44, ZNF582, ZNF735, ZNF442, OR1Q1, FXN, LCE1A, SNORA30, LOC100506810, MAPDA, RHEX,
H1-6, PAIP2B, KIR2DL1, OR4M2, IFNA4, PHF20, SNORD116-15, OR52E6, SMC1B, MIR379, RAB11FIP5, CALN1, TSPY4, SNORA32, MAPK10, B3GNT5, OR5AR1, CTNNB1, TARS1, OR2W3, ZNF562, HERC2P4, USP17L6P, LINC00955, IQCK,
SNORD36C, PRCC, CPQ, CREB3, ADAMTSL3, PIWIL4, RPIA, ADAM1A, ABHD5, GUCA2B, ZMYM4, C1QA, H2AJ, ZNF98, MIR4262, OR2Z1, PISRT1, MIR485, XDH, LOC151171, RFX3, NUBPL, SNORD12C, SIGLEC17P, ZNF883,
PLD4, LOC100506451, TAF1C, LMO7, SLC9A7P1, CHAMP1, LINC01555, LOC100129269, OR4F13P, MBOAT4, PTPDC1, ZNF528, MIR4278, CYP4F22, CCDC87, CD40LG, PSG2, LOC387895, RAD9B, PCED1A, LOC100507055, VANGL1, OR1J2, KDM3B, HOXC11,
SECISBP2, PCDHGA1, MGC16703, MIR301B, ALPK3, OR10H4, OR2M2, TPD52L3, ABCA5, MIR130B, DBIL5P2, ADCYAP1, TAOK2, OR5W2, ASGR2, SPRY3, PSG11, PCDHB11, PSG4, TFAP2E, OSBPL10, STK38L, IL3RA, PTPRG, CYP1A2,
MIR211, MOV10L1, OR2G3, LOC100506305, OR2T6, CFAP43, SNORD2, PCDHB3, MIR3128, SNORD116-24, SET, ZFHX2, SNORD116-23, RABGAP1, IQGAP1, CD1C, MORC2, SNORD25, SYNJ2BP, ADGRE4P, PCDHGB1, SUN5, ARMCX3, KRTAP2-4, OR11H4,
TEX19, NFKBIL1, RCSD1, KRTAP9-3, ZNF256, CCT8L2, HPS3, KIR3DL3, CIMIP4, LOC284344, UPF3A, KRT9, OR3A2, SLC9B1, SNORD116-27, GLUD2, OR2M3, GPR50, TEX22, LYSMD2, ZNF551, TFPI, OR1N2, ABCA1, TMEM218,
SLC45A2, ZBED6, SNORD108, CYP3A5, POMK, ZFP36L1, OR4C15, LAYN, KIR3DX1, SNORD115-7, OR5B12, MIR3156-2, MIR136, ZNF75A, ZNF879, C2orf69, ATP4B, ZNF280D, LHFPL7, MAGEC1, MIR196A1, OR5T1, MAFF, MIR10A, CCDC144A,
EIF2AK4, C1RL-AS1, OR2T4, NAXD, RPA2, MAN2A1, STK32A, HTR1A, MIR4762, KRTAP20-3, SNORD116-29, SNORD116-26, SNORD116-22, CST9L, RPL21, RPS6KA5, MIR198, FAM124A, OR12D2, ADORA2A-AS1, CD24, C8orf44, TDRD10, ZNF571, TRAK1,
SSTR1, CDKN2B, THEM6, RMP64, OR7A10, KRTAP10-5, OR11H6, LOC392364, SYN3, CYYR1, SORD, FCMR, SNORA70G, C1orf210, PDGFRA, OR11G2, PGLYRP2, CNNM4, EDNRB, EPS15L1, ZNF594, ACTN2, MIR4480, AGGF1, TSPAN18,
OR10R2, LINC00207, MCMDC2, TPRG1, TXNIP, LCE6A, ST8SIA6, GPR83, CNTD1, GALNT1, LOC255025, RFXAP, TUBG2, SIGLEC14, LOC440300, ZNF835, CASP2, PI4K2B, SLA, CABIN1, MESTIT1, CRISP2, CNIH3, GLYATL2, LOC285593,
LINC00272, SNORD115-4, DIO2, LINC02897, MIR4685, SLC22A12, LOC643723, MIR3916, OR51F2, GC, KRTAP1-5, C8orf33, SNORD83A, TEX55, YBX3P1, EDF1, GALR1, GPR31, RNASE9, ABHD17C, TTC3P1, OPN1SW, LIAT1, NEO1, PDIA5,
AQP11, ANPEP, MINDY3, KCNQ1OT1, HRH2, STOX2, CHGA, OR4K17, MAMDC2, NUFIP1, SNORD49A, GNL3, IFTAP, OR2T29, EPCIP, ENTPD6, HSD17B4, HAUS3, PGLYRP4, FAM47A, IL33R, GPATCH2L, MED12L, CEACAM5, SP6,
OR10J1, CYTH4, TM6SF1, CYP4F29P, CHRNB4, LINC02872, KIR2DL3, AK2, MIR3975, ZKSCAN7, ZNF578, SPOP, SNORD107, PAXX, MIR543, PSG10P, C1orf56, EBLN3P, ITPRID1, SNORD56, POTEC, GATB, HLF, MS4A6A, DHRS1,
AKAP19, PLCB2, VCAN, LOC284408, PHF5A, SLC22A2, ITGB3, CACNG5, C16orf78, ADAMTS5, MRGPRG, PUS3, NDUFA6, MPZL2, LOC441455, EFNB2, EPPIN, MIR154, PCDHGB3, PKDREJ, TCF20, C14orf93, ZNF850, ATP5PO, RBMY2FP,
MEGF10, SNX8, PLGRKT, MIR4289, EHD2, ADCY7, CEP95, OR4C46, SNORD116-17, KRTAP1-3, ZNF534, LSM14B, LOC100506730, FLJ43826, UBE2Q2, SNORD116-28, OR11H2, LOC440900, USF1, ZNF546, CCDC82, LYPD5, SEMG1, TERF1, ANXA2P2,
CCNDBP1, TMEM268, AMN1, SNORA64, CRTAP, NEFH, DMAC2L, TOMM5, PCSK6, WNT7B, COMMD5, NPC2, FLJ25758, SNORD36A, CRLF2, CD200R1, CER1, ZNF329, GP2, STN1, NR1D1, MIR3064, MIR495, MYH8, LYNX1,
LOC100505876, SNORD116-11, LCE3B, MIR4711, ADAM20P1, MIR3175, TLR1, OR7C1, MIR4743, ZNF137P, GTF2IRD1, ASAH1, MT1DP, PSMB7, ZNF774, SGPP2, SNORD121A, SPRNP1, RBM26-AS1, RBM15B, TSPY8, TIFA, GNB1L, FSIP1, FGF6,
SNORD116-25, RPTN, CSRP3, SRPRB, MIR570, HHEX, MIR3910-1, LOC100131138, SLC25A18, GUSBP4, EXOSC2, TNK1, SNAR-F, LCE1D, MIDEAS, ZNF239, CEACAM18, NLRP3, DLX6-AS1, PTGS1, PARP14, SUMO3, PML, DCLK1, MC3R,
ZNF222, MST1P2, LOC284998, C15orf32, SLURP1, ACSM4, LOC158435, RASL10A, RNPC3, LCE2A, MIR153-1, FAM81B, OR52K2, DORIP1, MRPS30, OR4F15, SNHG28, GEMIN4, PAR1, FBP1, SNORD115-6, SFI1, YWHAE, FAM219B, LZTR1,
DCTN4, DGKD, MIR23B, LOC100132526, SNX20, ZNF567, CCNQ, RPL23, CEACAM20, CES1, UGT1A1, LRRTM2, ASMT, VTCN1, DCLRE1B, TTLL13, OR4D6, SOX30, OR3A3, LOC284009, LOC100144604, AFG3L1P, OR2B11, LOC100507351, EPM2AIP1,
MIR134, MRGPRX1, PWAR5, PRKAR1B, NANS, PTPRF, CD99P1, FLJ46300, SERPIND1, LCE2C, RANGAP1, RBMY2EP, MKRN3, PIM2, SMAD3, PRR5-ARHGAP8, TENT5C, LCE1C, OR4D5, SNORD32B, FAM225B, LOC654433, NXPE4, ZFP37, LOC100499194,
MPP3, TOMM22, SUPT6H, COMMD9, ZNF558, CEACAM21, CST13P, SLC35G5, ART1, LCE2B, OR6W1P, OR1L3, CYB5A, TMPRSS12, LOC730102, EZR, ZMYM6, SUSD2, RPL10L, MIR4255, RFLNA, SCGB1B2P, TRAF1, H3C3, LOC100505715,
KRT6A, CARD8-AS1, LOC100130673, MIR20A, PNN, SNORD115-3, FLJ46257, LCE5A, TAS1R3, APOBEC3B, HOXB6, PROK2, LZTFL1, OR10A5, MIR4468, SNAR-E, TTLL11, BDKRB1, SLC3A2, PPM1M, EFHB, TEC, NCOR1P1, FLJ31662, LRSAM1,
SNORD30, OR5B17, TAFA5, ZCCHC7, PRELID3A, ATMIN, CELSR2, CST11, TFG, SNRPB2, OR2T3, ABCA3, PRKACG, LOC415056, RFPL3, LRP2BP, SOX14, GTF3C2, DDO, NLRP9, CD1B, DMRT2, TYRO3P, TMC1, RNASE12,
OAS1, ZNF563, KIF4B, PLEKHA5, YWHAEP7, MAIP1, FOXA2, SPAG7, SPATA3, ESYT3, ZNF671, SNORD116-16, HEMGN, OR10G2, SMCO1, VCPIP1, ELF1, TMEM98, CECR7, NEUROG1, CKAP2L, DET1, SNORD116-18, OR9A4
